spermidine catabolic process
Pseudomonas aeruginosa PAO1, Gene Ontology annotations

The chemical reactions and pathways resulting in the breakdown of spermidine, N-(3-aminopropyl)-1,4-diaminobutane.

Identifier: GO:0046203
Synonyms: spermidine breakdown; spermidine catabolism; spermidine degradation
Parent terms: is a polyamine catabolic process; is a spermidine metabolic process
Aspect: biological process
Evidence codes: IMP mutant phenotype

Genes annotated directly (3):
- spuA (glutamine amidotransferase): involved in, IMP PMID:21622750
- spuB (glutamine synthetase): involved in, IMP PMID:21622750
- spuI (glutamine synthetase): involved in, IMP PMID:12081945
